PMC7782530-42003 2020 1528 MOESM4 ESM.xlsx-Cohort 807B For AR analysis-PR807a AR
Homo sapiens, Enrichr library Rummagene transcription factors

Study: PMC7782530
Set type: gene sets mined from supplementary tables of open-access papers
Resource: https://rummagene.com/

Genes (28):
NDUFA2, ENPP3, C6, C7, DIO2, DIO3, F3, MAB21L3, C9, UBA7, C4B, F9, F7, C4B_2, C3, TWF1, C2, ATP5PF, ACKR2, C5, F5, F10, F8, CENPX, C4A,
CD80, PLEKHM1, ARHGEF15
